Set: microtubule-severing ATPase activity (GO:0008568)
Species: Danio rerio
Database: FishEnrichr library GO Molecular Function 2018
Set type: genes annotated to a Gene Ontology molecular function

Genes (10):
fign, fignl1, katna1, katnal1, katnal2, katnb1, si:dkey-157g16, spast, vps4a, vps4b
